Organism: Sus scrofa
Source: Gene Ontology annotations
Aspect: molecular function
Evidence codes: IBA biological aspect of ancestor; IEA electronic annotation

Genes annotated directly (2):
- ABHD16A (abhydrolase domain containing 16A, phospholipase): enables, IBA; IEA
- LIPH (lipase H): enables, IBA; IEA

Genes annotated directly: enables, IEA (15):
PLA2G4A, PLA2G4D, GDPD5, LIPI, PLB1, ABHD12, PLBD2, PLA2G4B, LIPG, PLA2G4F, PLA2G4E, PLA2G3, ABHD6, PNPLA8, PLBD1

Genes annotated directly: enables, IBA (6):
ABHD16B, ABHD5, ABHD8, DDHD1, DDHD2, SEC23IP

Further genes annotated to more specific terms (66):
- GPLD1 (glycosylphosphatidylinositol specific phospholipase D1)
- ABHD3 (abhydrolase domain containing 3, phospholipase)
- PLA2G15 (phospholipase A2 group XV)
- PLCL1 (phospholipase C like 1 (inactive))
- PLA2G2A (phospholipase A2 group IIA)
- PRDX6 (peroxiredoxin 6)
- PLA2G5 (phospholipase A2 group V)
- PLA1A (phospholipase A1 member A)
- PNLIPRP3 (pancreatic lipase related protein 3)
- PLA2G1B (phospholipase A2 group IB)
- SMPD1 (sphingomyelin phosphodiesterase 1)
- PLCD3 (phospholipase C delta 3)
- PLCD4 (phospholipase C delta 4)
- PLCH2 (phospholipase C eta 2)
- PLAAT3 (phospholipase A and acyltransferase 3)
- LPL (lipoprotein lipase)
- PROCA1 (protein interacting with cyclin A1)
- PLA2G2E (phospholipase A2 group IIE)
- CDT1 (chromatin licensing and DNA replication factor 1)
- PLCL2 (phospholipase C like 2)
- LYPLA2 (lysophospholipase 2)
- PLCB4 (phospholipase C beta 4)
- PLCG1 (phospholipase C gamma 1)
- PLA2G12A (phospholipase A2 group XIIA)
- CCR1 (C-C motif chemokine receptor 1)
- P04416
- LIPC (lipase C, hepatic type)
- PNLIPRP2 (pancreatic lipase related protein 2)
- PLA2G10
- PLCZ
- PLCH1 (phospholipase C eta 1)
- PLD1 (phospholipase D1)
- PLCE1 (phospholipase C epsilon 1)
- GDPD3 (glycerophosphodiester phosphodiesterase domain containing 3)
- PLA2G2C (phospholipase A2 group IIC)
- PLCD1 (phospholipase C delta 1)
- PLD6 (phospholipase D family member 6)
- PLA2G2F (phospholipase A2 group IIF)
- PLAAT1 (phospholipase A and acyltransferase 1)
- PNPLA2 (patatin like phospholipase domain containing 2)
- GDPD1 (glycerophosphodiester phosphodiesterase domain containing 1)
- PLD2 (phospholipase D2)
- PNPLA6 (patatin like phospholipase domain containing 6)
- OC90 (otoconin 90)
- PLCZ1 (phospholipase C zeta 1)
- GDE1 (glycerophosphodiester phosphodiesterase 1)
- SGMS1 (sphingomyelin synthase 1)
- PNLIP (pancreatic lipase)
- A0A5G2R3N8
- PNPLA7 (patatin like phospholipase domain containing 7)
- PLA2G12B (phospholipase A2 group XIIB)
- ABHD12B (abhydrolase domain containing 12B)
- PLCB2 (phospholipase C beta 2)
- NAPEPLD (N-acyl phosphatidylethanolamine phospholipase D)
- LYPLA1 (lysophospholipase 1)
- PLCB1 (phospholipase C beta 1)
- PLCG2 (phospholipase C gamma 2)
- ENPP2 (ectonucleotide pyrophosphatase/phosphodiesterase 2)
- PLAAT5 (phospholipase A and acyltransferase 5)
- LCAT (lecithin-cholesterol acyltransferase)
- GDPD2 (glycerophosphodiester phosphodiesterase domain containing 2)
- PLCB3 (phospholipase C beta 3)
- PLA2G2D (phospholipase A2 group IID)
- PNLIPRP1 (pancreatic lipase related protein 1)
- PLA2G6 (phospholipase A2 group VI)
- PNPLA3 (patatin like phospholipase domain containing 3)

GO term: glycerophospholipase activity
Catalysis of the hydrolysis of a glycerophospholipid.
Identifier: GO:0004620
Synonyms: glycerophospholipid hydrolase activity
Parent terms: is a phospholipase activity
Child terms with annotated genes: A2-type glycerophospholipase activity (32); C-type glycerophospholipase activity (21); D-type glycerophospholipase activity (6); A1-type glycerophospholipase activity (31)
